GO term: regulation of cellular response to hypoxia
Species: Drosophila melanogaster
Database: Gene Ontology annotations
Description: Any process that modulates the frequency, rate or extent of cellular response to hypoxia.
Identifier: GO:1900037
Synonyms: regulation of cellular response to hypoxic stress; regulation of cellular response to lowered oxygen tension
Parent terms: is a regulation of cellular response to stress
Regulates: regulates cellular response to hypoxia
Child terms with annotated genes: negative regulation of cellular response to hypoxia (1)
Aspect: biological process
Evidence codes: IMP mutant phenotype

Genes annotated directly (2):
- emb (embargoed): involved in, IMP PMID:19587118
- Vhl (von Hippel-Lindau): involved in, IMP PMID:19587118

Further genes annotated to more specific terms (1):
- ago (archipelago)
